# vascular endothelial growth factor receptor signaling pathway

Organism: Homo sapiens
Source: Harmonizome dataset GO Biological Process Annotations 2023
Set type: biological process
Association: gene-biological process associations from curated gene annotations
Measurement: association by literature curation

Any series of molecular signals initiated by the binding of an extracellular ligand to a vascular endothelial growth factor receptor (VEGFR) located on the surface of the receiving cell, and ending with regulation of a downstream cellular process, e.g. transcription. (Gene Ontology, GO_0048010)

Genes (29):
- AXL (AXL receptor tyrosine kinase)
- BCAR1 (BCAR1 scaffold protein, Cas family member)
- CLEC14A (C-type lectin domain containing 14A)
- DAB2IP (DAB2 interacting protein)
- FLT1 (fms related receptor tyrosine kinase 1)
- FLT4 (fms related receptor tyrosine kinase 4)
- FYN (FYN proto-oncogene, Src family tyrosine kinase)
- HSPB1 (heat shock protein family B (small) member 1)
- KDR (kinase insert domain receptor)
- MAPK14 (mitogen-activated protein kinase 14)
- MAPKAPK2 (MAPK activated protein kinase 2)
- MAPKAPK3 (MAPK activated protein kinase 3)
- NELL1 (neural EGFL like 1)
- PAK2 (p21 (RAC1) activated kinase 2)
- PDCD6 (programmed cell death 6)
- PGF (placental growth factor)
- PRKD1 (protein kinase D1)
- PRKD2 (protein kinase D2)
- PTK2 (protein tyrosine kinase 2)
- PTK2B (protein tyrosine kinase 2 beta)
- SLC31A1 (solute carrier family 31 member 1)
- SRC (SRC proto-oncogene, non-receptor tyrosine kinase)
- SULF1 (sulfatase 1)
- VAV1 (vav guanine nucleotide exchange factor 1)
- VAV2 (vav guanine nucleotide exchange factor 2)
- VEGFA (vascular endothelial growth factor A)
- VEGFB (vascular endothelial growth factor B)
- VEGFC (vascular endothelial growth factor C)
- VEGFD (vascular endothelial growth factor D)

Link: http://amigo.geneontology.org/amigo/term/GO_0048010
